microRNA set: semicircular canal development
Species: Homo sapiens
Database: miEAA, miRPathDB GO Biological process mature

microRNAs (2):
- hsa-miR-200c-3p
- hsa-miR-203a-3p
